Disease: arteriolosclerosis
Species: Rattus norvegicus
Database: Rat Genome Database disease ontology annotations
Description: An arteriosclerosis that is characterized by thickening of the wall of the small arteries and arterioles, caused by deposition of hyaline material in the wall or concentric smooth muscle wall hypertrophy, and results in lumen narrowing and tissue ischemia.
Identifier: DOID:5162
Synonyms: Arterioloscleroses
Parent terms: is a arteriosclerosis
Evidence codes: ISO sequence orthology

Genes annotated directly (1):
- C3 (complement C3): ISO PMID:22863782
